Organism: Homo sapiens
Source: MSigDB 2026.2.Hs, GO cellular component

Members (11):
PRPF3 SNRPG PRPF4 SNRPD2 SNRPB SNRPD1 PRPF31 SNRPD3 SNRPF SNRPE SNU13

Gene set: GOCC_U4ATAC_SNRNP
U4atac snRNP
Exact source: GO:0005690
